Organism: Homo sapiens
Source: GenCC gene-disease validity submissions

Genes (1):
- FANCG: definitive (autosomal recessive, ClinGen) PMID:9806548 PMID:11719385; strong (autosomal recessive, Labcorp Genetics (formerly Invitae)) PMID:9806548 PMID:12552564; definitive (autosomal recessive, G2P) PMID:9806548 PMID:10807541; strong (autosomal recessive, PanelApp Australia) PMID:9806548 PMID:12552564; 1 more

Disease: Fanconi anemia complementation group G
Identifier: MONDO:0013565
